autosomal recessive cutis laxa type IID
Homo sapiens, Rat Genome Database disease ontology annotations

An autosomal recessive cutis laxa type II classic type that is characterized by generalized skin wrinkling with sparse subcutaneous fat and dysmorphic progeroid facial featuret and that has material basis in homozygous mutation in the ATP6V1A gene on chromosome 3q13.

Identifier: DOID:0070129
Synonyms: ARCL2D; AUTOSOMAL RECESSIVE CUTIS LAXA TYPE 2D
Parent terms: is a autosomal recessive cutis laxa type II classic type
Evidence codes: IAGP association of genotype and phenotype

Genes annotated directly (1):
- ATP6V1A (ATPase H+ transporting V1 subunit A): IAGP from ClinVar; IAGP from OMIM
